Organism: Rattus norvegicus
Source: TISSUES (Jensen lab), knowledge channel; confidence from 1 to 5
Aspect: BrendaTissueOBO

Genes annotated directly (1):
- Igfbp1 (insulin-like growth factor binding protein 1): confidence 4, UniProtKB-RC

Term: decidua
1: The part of the mucous membrane lining the uterus that in higher placental mammals undergoes special modifications in preparation for and during pregnancy and is cast off at parturition. 2: The part of the mucous membrane of the uterus cast off in the process of menstruation.
Identifier: BTO:0001360
Parent terms: part of cervical mucosa
